Organism: Homo sapiens
Source: Enrichr library ENCODE Histone Modifications 2015 (part 2 of 2)
Set type: genes marked by a histone modification in a cell type, from ChIP-seq
Resource: http://genome.ucsc.edu/ENCODE/downloads.html

Genes, continued:
MIR4734, MIR4783, MIR4799, MIR592, MIR632, MIR638, MIR658, MIR676, MIR873, MIR9-2, MIS18A, MKI67, MKNK1, MLF1, MLH1, MMADHC, MMP24, MMP28, MOAP1, MOB3C, MOCS1, MOCS2, MOGAT3, MOGS, MON1B,
MORF4L1, MOSPD2, MPHOSPH10, MPHOSPH8, MPI, MPP1, MPP3, MPPE1, MPV17, MPZL3, MRE11, MRFAP1, MRM3, MRNIP, MROCKI, MRPL16, MRPL19, MRPL24, MRPL27, MRPL32, MRPL35, MRPL38, MRPL4, MRPL49, MRPL52,
MRPS10, MRPS16, MRPS18A, MRPS22, MRPS24, MRPS26, MRPS27, MRPS28, MRPS30, MRPS33, MRPS9, MRS2, MRTO4, MSANTD2, MSH6, MSL3B, MSRB1, MST1R, MSX2, MTCH2, MTHFR, MTIF3, MTM1, MTMR10, MTMR11,
MTMR8, MTMR9, MTPAP, MTR, MTRF1, MTTP, MUL1, MVB12B, MVD, MVK, MX2, MXD1, MYCBP, MYH14, MYL9, MYLK, MYLK-AS1, MYNN, MYO10, MYO1E, MYO5A, MYO6, MYOF, MYOZ1, MYRF,
MYZAP, N4BP3, NAA35, NAA60, NAA80, NAALAD2, NACA, NAE1, NAF1, NAGA, NALCN, NAP1L3, NAP1L4, NAP1L6P, NAPB, NARS2, NASP, NAT10, NAT14, NBPF3, NCAM2, NCAPD3, NCBP3, NCK1, NCKAP1,
NCKAP5, NCKAP5L, NCKIPSD, NCMAP, NCOA7, NCSTN, NDC1, NDFIP1, NDOR1, NDUFA12, NDUFA13, NDUFA2, NDUFA3, NDUFA6, NDUFAB1, NDUFAF5, NDUFAF6, NDUFAF7, NDUFAF8, NDUFB10, NDUFB3, NDUFB5, NDUFB7, NDUFB9, NDUFC2,
NDUFC2-KCTD14, NDUFS1, NDUFS3, NDUFS5, NDUFS7, NECAB3, NECAP2, NEDD1, NEK11, NEK6, NEK9, NENF, NEUROD4, NEXMIF, NFATC2IP, NFE2, NFKBID, NFKBIE, NFKBIZ, NGEF, NGLY1, NGRN, NHLRC2, NHLRC3, NHSL2,
NHSL3, NIPAL1, NISCH, NIT1, NKD1, NKX2-3, NKX2-4, NLN, NLRP12, NLRP4, NME7, NMU, NMUR1, NOAZFP, NOB1, NOC3L, NOD1, NOG, NOL10, NOL6, NOM1, NOS1AP, NPC2, NPM3, NPR1,
NPR3, NPTX1, NR1H2, NR1H4, NR1I3, NRBP1, NRP2, NSL1, NSMCE1, NSMCE4A, NSUN3, NSUN5, NT5C3B, NT5DC1, NTAQ1, NTHL1, NTN4, NTS, NTSR2, NUB1, NUBPL, NUCKS1, NUDCD1, NUDCD3, NUDT12,
NUDT16, NUDT19, NUDT22, NUDT4, NUDT9, NUF2, NUFIP1, NUFIP2, NUGGC, NUP160, NUP214, NUP54, NUP85, NUTM1, NXF1, NXF3, NYX, OAS2, OASL, OAZ2, OFD1, OGDH, OGFOD1, OGFRL1, OLFM1,
OLFML3, OPA3, OPTN, OR1F2P, OR4B1, OR9G1, OR9G9, ORC2, ORC3, ORC5, ORMDL1, OS9, OSBP, OSBPL7, OSER1, OSMR, OSR1, OSTC, OTOR, OTUB2, OVCA2, OXLD1, OXSM, P2RY2, P3H2,
PA2G4, PABIR2, PAFAH1B2, PAFAH2, PAGR1, PAK1IP1, PAK5, PAQR3, PAQR4, PARL, PARP1, PAX6-AS1, PAXBP1, PBDC1, PBX3, PBXIP1, PCBD1, PCBD2, PCCA, PCDHA1, PCDHA4, PCDHA5, PCDHA7, PCDHA8, PCDHB1,
PCDHB15, PCDHB7, PCDHB8, PCDHGA5, PCDHGB7, PCDHGC3, PCGF1, PCGF6, PCMTD1, PCNX4, PCSK4, PDCD11, PDCD2, PDCD5, PDCD6IP, PDE12, PDIA4, PDK1, PDK3, PDP2, PDSS2, PDXDC1, PDXDC2P, PEA15, PEAK1,
PEDS1, PEDS1-UBE2V1, PEMT, PEPD, PER1, PER3, PET117, PEX11B, PFDN1, PFDN2, PFDN5, PFKFB4, PFKP, PGAM5, PGAP1, PGAP3, PGBD1, PGGT1B, PGK1, PGM2, PGM5P2, PHB2, PHETA1, PHF11, PHF24,
PHLDB1, PHOSPHO1, PHOSPHO2, PHOSPHO2-KLHL23, PHTF1, PHTF2, PI4K2A, PIAS2, PIBF1, PICK1, PIGC, PIGM, PIGN, PIGT, PIH1D2, PIK3AP1, PIK3C3, PIK3R1, PIP4K2A, PIP4K2C, PIP4P2, PIP5K1B, PITPNM1, PJA1, PKHD1L1,
PKIA, PKN2, PLA2G12A, PLA2G6, PLBD2, PLCB3, PLCD4, PLD2, PLEKHA8P1, PLEKHM1P1, PLEKHO1, PLGRKT, PLK1, PLOD1, PLOD3, PLPP1, PLPP5, PLPP7, PLPPR1, PLRG1, PLXDC2, PLXNA2, PLXNA4, PMEL, PMF1,
PMF1-BGLAP, PMM1, PMM2, PMPCB, PMS2, PMVK, PNKD, PNMA8A, PNPLA8, PNPO, POC5, POGLUT1, POLD1, POLDIP2, POLE, POLE3, POLL, POLR1C, POLR1E, POLR2I, POLR2J2, POLR3D, POLR3K, POMP, POP1,
POP4, PORCN, POU2F1, POU4F1, PPA1, PPCDC, PPHLN1, PPIH, PPIL1, PPIL2, PPIL4, PPL, PPME1, PPP1R12C, PPP1R15A, PPP1R2, PPP1R3C, PPP1R8, PPP2R1B, PPP2R5A, PPP3CA, PPP3CA-DT, PPP3R1, PPP4C, PPP4R2,
PPP5C, PPWD1, PRAF2, PRDM1, PRDM10, PRDM6, PRDX3, PRDX4, PRDX6, PRECSIT, PREP, PREX2, PRKAA2, PRKAB2, PRKACB, PRKAR2A, PRKCI, PRKN, PRKRA, PRKRIP1, PRKX, PRKY, PRMT7, PRMT9, PRNP,
PRORSD1P, PRPF18, PRPF19, PRPF8, PRR14, PRRC1, PRRG4, PRRT2, PRTFDC1, PRXL2B, PSEN2, PSG10P, PSMA6, PSMB5, PSMC3IP, PSMD1, PSMD11, PSMD14, PSMD4, PSMD5, PSMD8, PSPC1, PTCD1, PTDSS1, PTGER2,
PTPDC1, PTPN18, PTPN21, PTPN4, PTPN5, PTPRE, PTPRG, PTPRH, PTTG1IP, PUM1, PURA, PUS7, PWWP3B, PXDC1, PXMP4, PYCR2, PYCR3, QARS, QDPR, QPCTL, QPRT, QRICH1, QRSL1, QSER1, QTGAL,
R3HCC1L, RAB10, RAB13, RAB1B, RAB20, RAB21, RAB22A, RAB24, RAB27B, RAB2A, RAB2B, RAB33B, RAB3D, RAB3GAP1, RAB5B, RAB6B, RABGAP1, RABGEF1, RABGGTA, RABL2B, RABL3, RABL6, RAD21-AS1, RAD21L1, RAD50,
RAD51, RAD51AP2, RAD9A, RAD9B, RADIL, RAET1G, RALA, RALY, RANBP6, RANGRF, RAP1A, RARS1, RARS2, RASGEF1B, RASL12, RASSF2, RASSF5, RASSF6, RASSF7, RB1, RBAK, RBAK-RBAKDN, RBBP9, RBL1, RBM12B,
RBM17, RBM20, RBM23, RBM28, RBM3, RBM34, RBM45, RBM6, RBM8A, RBMX, RBMXL1, RBP7, RBPMS, RC3H2, RCAN1, RCC2, RCE1, RCHY1, RDH11, RDH14, RECQL, REEP4, RELB, REPIN1, REPS1,
RESF1, RETREG3, REXO1, REXO4, RFC1, RFC4, RFC5, RFPL2, RFX6, RFXANK, RFXAP, RGCC, RGP1, RGS16, RGS7, RGS9, RHBDD3, RHBG, RHCG, RHOBTB1, RIBC2, RIC1, RIC3, RIDA, RIMKLA,
RIMKLB, RIN3, RINL, RINT1, RIOK3, RIPK2, RIPOR2, RLF, RLN1, RMDN1, RMI1, RMI2, RMP64, RMRP, RNASEH2A, RNASET2, RNF11, RNF121, RNF138, RNF141, RNF149, RNF182, RNF207, RNF212, RNF214,
RNF216, RNF43, RNF44, RNF7, RNPS1, RNU12, ROCK2, ROGDI, ROPN1L, RPA1, RPA2, RPAP2, RPF1, RPIA, RPL15, RPL23, RPL26, RPL36A, RPL36A-HNRNPH2, RPL38, RPL39L, RPL7A, RPP14, RPP38, RPRD1B,
RPRM, RPS14, RPS23, RPS6KA6, RPSA2, RPUSD3, RPUSD4, RRAGD, RRP1, RSAD2, RSBN1, RSPH4A, RSPH9, RSPO1, RSPRY1, RSRP1, RTCA, RTF2, RTL5, RTL8A, RTL8C, RTN1, RUBCNL, RUFY1, RUFY3,
RUNDC1, RUNDC3B, RUSF1, RWDD2B, RWDD4, RXYLT1, S1PR3, SACK1A, SACK1B, SACK1G, SAE1, SAMD12, SAMM50, SAP30BP, SAR1B, SARNP, SASH1, SASS6, SAYSD1, SC5D, SCAMP5, SCAP, SCARB1, SCARB2, SCARNA2,
SCD5, SCIN, SCML2, SCN3B, SCRN2, SCRN3, SDF2, SDF2L1, SDHA, SDHAF2, SDHAF4, SDHC, SDK2, SDR39U1, SDSL, SEC11C, SEC16B, SEC23A, SEC23IP, SEC24A, SEC24D, SELENOI, SELENOK, SELENOS, SEMA3G,
SEMA4F, SEMA5B, SEMA6A, SENP6, SENP7, SEPSECS, SEPTIN5, SEPTIN7P2, SERF2-C15ORF63, SERINC1, SERP1, SERPINA1, SERPINB5, SERTAD3, SESTD1, SETD1A, SETD1B, SETD4, SF3A1, SF3A3, SF3B6, SGCB, SGCE, SGCZ, SGF29,
SGPP2, SGSH, SGSM1, SH2D3A, SH2D4A, SH2D5, SH3BGRL2, SH3BP1, SH3GLB1, SH3PXD2B, SH3RF1, SHCBP1, SHISA4, SHISA5, SHMT2, SHOC1, SIAH1, SIK2, SIRAL1, SIRPB1, SIRT2, SIRT5, SKA1, SKA3, SKAP1,
SKAP2, SLAMF7, SLAMF9, SLC10A3, SLC10A4, SLC10A7, SLC12A2-DT, SLC13A4, SLC13A5, SLC15A1, SLC16A10, SLC16A5, SLC17A1, SLC18A2, SLC19A3, SLC22A15, SLC22A9, SLC25A10, SLC25A11, SLC25A12, SLC25A27, SLC25A5, SLC25A53, SLC26A11, SLC26A6,
SLC29A1, SLC2A8, SLC30A9, SLC31A1, SLC33A1, SLC35B2, SLC35D2, SLC35F1, SLC35F6, SLC35H1, SLC37A2, SLC37A3, SLC38A11, SLC38A7, SLC38A9, SLC39A14, SLC39A6, SLC43A3, SLC46A1, SLC4A3, SLC50A1, SLC52A2, SLC52A3, SLC5A6, SLC5A7,
SLC5A8, SLC67A2, SLC6A11, SLC6A14, SLC6A17, SLC6A20, SLC6A4, SLC6A6, SLC71A1, SLC7A6OS, SLC7A9, SLC9A7, SLN, SLX4, SMAD5, SMAGP, SMAP1, SMARCA1, SMARCA5, SMARCAD1, SMARCAL1, SMARCD1, SMARCD2, SMC1A, SMC6,
SMCO4, SMDT1, SMG5, SMIM43, SMPDL3B, SMYD4, SNAPC1, SNAPC3, SNAR-E, SNORD114-28, SNRNP70, SNRPB, SNRPC, SNRPF, SNRPG, SNTA1, SNUPN, SNX10, SNX14, SNX16, SNX17, SNX21, SNX22, SNX27, SNX3,
SNX30, SNX4, SNX8, SOBP, SOCS4, SOD2, SORD, SOWAHA, SOWAHB, SOX12, SP110, SP140L, SPA17, SPAG17, SPAG5-AS1, SPAG8, SPATA13, SPATA20, SPATA24, SPATA4, SPATA6, SPATA6L, SPATA7, SPC25, SPCS1,
SPDL1, SPG7, SPIN2B, SPINDOC, SPINK2, SPIRE1, SPMIP4, SPMIP8, SPOUT1, SPPL3, SPR, SPRING1, SPTA1, SPTBN1, SPTY2D1, SQLE, SQOR, SRP14, SRP72, SRPK2, SRR, SRRM1, SRSF10, SRSF11, SRSF5,
SSNA1, SSR2, SSTR1, SSX2IP, ST20, ST3GAL2, ST3GAL3, ST6GALNAC1, ST6GALNAC3, ST6GALNAC4, ST8SIA5, STAG2, STAM, STAMBP, STARD3NL, STARD8, STAT1, STAT5B, STAT6, STAU2, STC2, STEAP1B, STEAP3, STK25, STK38,
STMND1, STMP1, STN1, STOML2, STOX2, STRIP2, STRN3, STUB1, STX10, STX17, STX7, STXBP2, STXBP4, STYXL1, SUB1, SUCLG1, SUCLG2, SUGT1, SUGT1P1, SULT2A1, SUPT20H, SUPT5H, SURF4, SUSD3, SV2C,
SVOP, SWI5, SYBU, SYCE2, SYDE1, SYK, SYNGR1, SYNGR2, SYNPO2, SYT13, SYT3, SZRD1, SZT2, TAB1, TAB3, TACO1, TACR3, TADA1, TADA2A, TADA3, TAF1, TAF12, TAF13, TAF1A, TAF1B,
TAF1C, TAF2, TAF4B, TAF5L, TAF6L, TALDO1, TAPBPL, TARS1, TARS3, TASP1, TAT, TATDN1, TATDN3, TBC1D15, TBC1D22A, TBC1D22B, TBC1D25, TBC1D9, TBCA, TBX18, TBX20, TBXA2R, TBXT, TCAIM, TCEA1,
TCEAL3, TCEAL4, TCEANC, TCERG1, TCIRG1, TDG, TDRD10, TEAD3, TEAD4, TEC, TECPR1, TEDC2, TELO2, TENM4, TENT5C, TEP1, TERT, TESK2, TESMIN, TET2, TEX10, TEX30, TFAP2E, TFEC, TFF3,
TFPI, TFRC, TGDS, TGFB1I1, TGFB2, TGIF2LY, TGOLN2, TGS1, THADA, THAP6, THAP7-AS1, THEM6, THOC6, THOC7, THUMPD3, THYN1, TIAL1, TIAM1, TIGD3, TIGD4, TIGD7, TIGIT, TIMM10B, TIMM13, TIMM22,
TIMM8B, TIMP1, TIPIN, TIRAP, TLCD2, TLCD3A, TLE5, TLN1, TLNRD1, TLR2, TLR5, TM2D3, TM4SF5, TM9SF1, TMA7, TMBIM6, TMCO4, TMCO6, TMED10, TMED3, TMED7, TMED7-TICAM2, TMED8, TMEM106B, TMEM108,
TMEM117, TMEM120B, TMEM121B, TMEM131, TMEM132A, TMEM140, TMEM143, TMEM147, TMEM14A, TMEM14C, TMEM160, TMEM161A, TMEM164, TMEM165, TMEM167B, TMEM168, TMEM175, TMEM181, TMEM184C, TMEM187, TMEM192, TMEM203, TMEM209, TMEM214, TMEM223,
TMEM234, TMEM250, TMEM253, TMEM255B, TMEM35A, TMEM41A, TMEM44, TMEM52B, TMEM53, TMEM62, TMEM63C, TMEM64, TMEM74, TMEM79, TMEM86A, TMEM9, TMEM97, TMF1, TMPO, TMSB4Y, TMT1A, TMUB1, TMX1, TMX3, TNFRSF11A,
TNFRSF17, TNFRSF19, TNFRSF1B, TNFRSF8, TNFSF12, TNFSF12-TNFSF13, TNFSF15, TNK1, TNPO1, TNPO3, TNS1, TOB2P1, TOMM20L, TOMM5, TOMM70, TOP1MT, TOP3A, TOPBP1, TPCN2, TPD52, TPGS2, TPI1P2, TPP1, TPPP3, TPRKB,
TPST1, TPX2, TRA2A, TRAF3IP2-AS1, TRAF6, TRAFD1, TRAP1, TRAPPC13, TRAPPC5, TREX1, TRIAP1, TRIM24, TRIM35, TRIM37, TRIM4, TRIM5, TRIM59, TRIM6, TRIM6-TRIM34, TRIR, TRMT10B, TRMT6, TRNT1, TRPS1, TRPT1,
TRRAP, TRUB1, TSEN2, TSEN34, TSG101, TSHZ2, TSN, TSNARE1, TSPAN10, TSPAN3, TSPAN33, TSPAN4, TSPAN6, TSPAN9, TSPYL2, TSPYL4, TSPYL5, TSR2, TTBK2, TTC13, TTC21A, TTC27, TTC29, TTC4, TTC8,
TTLL5, TTPAL, TTR, TUBA1A, TUBA1B, TUBA4A, TUBD1, TUBE1, TUBGCP6, TULP3, TUT7, TVP23B, TWF2, TXLNG, TXN2, TXNIP, U2SURP, UAP1, UBA6-DT, UBAC2-AS1, UBAP1, UBE2C, UBE2L3, UBE2N, UBE2Q2P1,
UBE2V1, UBE2Z, UBFD1, UBL4A, UBL7, UBLCP1, UBOX5, UBQLN2, UBR1, UBR2, UBXN7, UBXN8, UCK1, UEVLD, UGCG, UIMC1, UNC5D, UPF3A, UPK3B, UQCC1, UQCRB, UQCRC1, UQCRFS1, USE1, USO1,
USP11, USP18, USP2, USP20, USP21, USP24, USP33, USP38, USP49, USP53, USP6NL, UTP11, UTP14A, UVRAG, VAC14, VAMP4, VAMP8, VAPB, VASH1, VASH2, VAT1L, VAV2, VDAC1, VEZT, VHL,
VMA12, VPS11, VPS16, VPS18, VPS26A, VPS29, VPS33A, VPS33B, VPS37A, VPS39, VPS51, VRK3, VSNL1, VTI1A, VTI1B, VTRNA1-3, VWA5A, WASF3, WBP2NL, WDHD1, WDPCP, WDR17, WDR18, WDR19, WDR25,
WDR27, WDR35, WDR36, WDR37, WDR43, WDR44, WDR48, WDR53, WDR54, WDR55, WDR70, WDR73, WDR91, WDTC1, WFDC1, WFDC10A, WIPF1, WIPI2, WNK3, WNT10A, WTIP, WWOX, WWP2, XAB2, XPC,
XPO1, XPO4, XRCC2, XRN2, XRRA1, XYLT2, YARS2, YEATS4, YES1, YIF1B, YIPF4, YPEL1, YTHDC2, YTHDF2, YWHAEP7, YWHAZ, ZBBX, ZBED11, ZBED5, ZBED8, ZBED8L, ZBTB21, ZBTB3, ZBTB8A, ZBTB8B,
ZC3H11A, ZC3H12B, ZC3H14, ZC3H8, ZC3HC1, ZCCHC17, ZCCHC7, ZCRB1, ZDHHC1, ZDHHC13, ZDHHC21, ZDHHC24, ZDHHC3, ZER1, ZFAND1, ZFAND4, ZFHX2, ZFP1, ZFP62, ZFYVE1, ZFYVE16, ZFYVE27, ZKSCAN1, ZKSCAN3, ZMAT2,
ZMAT4, ZMYM1, ZMYND10, ZNF101, ZNF107, ZNF114, ZNF132, ZNF138, ZNF14, ZNF140, ZNF142, ZNF148, ZNF155, ZNF16, ZNF160, ZNF169, ZNF174, ZNF197, ZNF20, ZNF213, ZNF214, ZNF22, ZNF221, ZNF222, ZNF230,
ZNF233, ZNF239, ZNF24, ZNF25, ZNF252P, ZNF253, ZNF26, ZNF266, ZNF271P, ZNF273, ZNF275, ZNF283, ZNF284, ZNF3, ZNF300, ZNF304, ZNF317, ZNF32, ZNF322, ZNF326, ZNF343, ZNF35, ZNF350, ZNF354B, ZNF37A,
ZNF37BP, ZNF394, ZNF408, ZNF416, ZNF418, ZNF426, ZNF441, ZNF461, ZNF470, ZNF480, ZNF502, ZNF510, ZNF512, ZNF513, ZNF525, ZNF528, ZNF530, ZNF543, ZNF544, ZNF548, ZNF557, ZNF564, ZNF566, ZNF57, ZNF571,
ZNF581, ZNF582, ZNF586, ZNF593, ZNF605, ZNF611, ZNF615, ZNF618, ZNF619, ZNF627, ZNF638, ZNF672, ZNF674, ZNF675, ZNF678, ZNF680, ZNF684, ZNF691, ZNF695, ZNF697, ZNF70, ZNF704, ZNF726, ZNF747, ZNF749,
ZNF75A, ZNF76, ZNF761, ZNF765, ZNF771, ZNF772, ZNF773, ZNF776, ZNF79, ZNF791, ZNF792, ZNF8, ZNF804A, ZNF805, ZNF813, ZNF816, ZNF816-ZNF321P, ZNF821, ZNF84, ZNF843, ZNF845, ZNHIT1, ZNRF1, ZNRF2P2, ZRANB2,
ZRANB3, ZRSR2, ZSCAN12, ZSCAN26, ZSCAN30, ZSWIM7, ZSWIM8, ZUP1, ZWILCH

Set: H2AFZ A549 hg19
